Organism: Macaca mulatta
Source: Gene Ontology annotations
Aspect: biological process
Evidence codes: IEA electronic annotation

Genes annotated directly (3):
- PIH1D1 (PIH1 domain containing 1): involved in, IEA
- SMARCA4 (SWI/SNF related, matrix associated, actin dependent regulator of chromatin, subfamily a, member 4): involved in, IEA
- SMARCB1 (SWI/SNF related, matrix associated, actin dependent regulator of chromatin, subfamily b, member 1): involved in, IEA

GO term: positive regulation of glucose mediated signaling pathway
Any process that activates or increases the frequency, rate or extent of glucose mediated signaling pathway.
Identifier: GO:1902661
Synonyms: positive regulation of glucose mediated signalling; up regulation of glucose mediated signaling pathway; up regulation of glucose mediated signalling; up-regulation of glucose mediated signaling pathway; up-regulation of glucose mediated signalling; upregulation of glucose mediated signaling pathway
Parent terms: is a positive regulation of signal transduction; is a regulation of glucose mediated signaling pathway
Regulates: positively regulates glucose mediated signaling pathway
